PD231758
Homo sapiens, Probes & Drugs

Targets (4):
- ALDH1A1 (aldehyde dehydrogenase 1 family member A1): biochemical pActivity 4.42
- GAA (alpha glucosidase): biochemical pActivity 5.05
- RECQL (RecQ like helicase): biochemical pActivity 6.05
- RORC (RAR related orphan receptor C): biochemical pActivity 4.45
